GO term: tube fusion
Species: Aspergillus nidulans FGSC A4
Database: Gene Ontology annotations
Description: The joining of specific branches of a tubular system to form a continuous network.
Identifier: GO:0035146
Parent terms: is a tube morphogenesis; part of branching morphogenesis of an epithelial tube
Aspect: biological process
Evidence codes: IMP mutant phenotype

Genes annotated directly (1):
- mpkB (mitogen-activated serine/threonine-protein kinase mpkB): acts upstream of or within, IMP PMID:21717328
